beta-adrenergic receptor kinase activity
Sus scrofa, Gene Ontology annotations

Catalysis of the reaction: [beta-adrenergic receptor] + ATP = [beta-adrenergic receptor]-phosphate + ADP + H+.

Identifier: GO:0047696
Parent terms: is a protein kinase activity
Aspect: molecular function
Evidence codes: IEA electronic annotation

Genes annotated directly (3):
- GRK2 (G protein-coupled receptor kinase 2): enables, IEA
- GRK3 (G protein-coupled receptor kinase 3): enables, IEA
- GRK5 (G protein-coupled receptor kinase 5): enables, IEA
